Organism: Homo sapiens
Source: Harmonizome dataset Pathway Commons Protein-Protein Interactions
Set type: interacting protein
Association: protein-protein associations from low-throughput or high-throughput protein-protein interaction data
Measurement: association by data aggregation

Genes (973):
AP2B1, PTCD1, MRPS7, HSP90AB1, MUC13, ITGAV, RPS15A, CHD4, MRPL43, SLFN5, MRPL37, CLN3, NDUFS3, LAS1L, SPTBN1, TIMM13, STAT2, RPLP1, THOC2, NSF, AFG3L2, TRMT1L, PARK7, RPS6, PSMB4,
TFB1M, DHX15, DIAPH1, RAD23A, SUPV3L1, FOXK1, CD9, DNAJB1, GTF3C2, UNC45A, FBXO6, PSMA4, RPS27, RPN2, BABAM2, IGF2BP2, SSR4, TNS2, YARS2, GTF3C1, IPO5, ALDH2, CCT4, ACTN4, AGK,
RCN2, NTPCR, CCDC85C, PDCD10, VPS4B, PDK3, SURF1, HSPA1B, MCM3, TOMM34, SMARCA5, PHB2, COX17, STAU1, MRPS21, OXA1L, MRPS9, ACTR1B, MAX, SUMO2, SLC25A22, SLC25A33, LRRK2, IPO4, SCO2,
HAX1, DBT, AASDHPPT, RDX, SLIRP, BABAM1, HNRNPM, TUBB4A, CDC42EP1, RPS4Y1, TMEM109, PRKDC, TNFRSF1B, NOMO3, HACL2, IARS1, CDIPT, MRPL15, TARS2, ACOT8, XPOT, TMX1, RPS19, PARP1, ESYT2,
XRCC6, AURKB, CHCHD1, PPP6R3, ATP5MF, ECI1, SLC25A5, OSBPL8, LRPPRC, SEC22B, THNSL1, ALDH18A1, MICU1, RAB14, RAB6A, MSN, TIMM23, PSMC3, PRPF6, BCAP31, DDX52, IMPDH2, KARS1, LETM1, DNAJB6,
RPS3A, DHX16, UIMC1, TMEM205, MRPS14, RPLP0, DTYMK, COX15, ITGA6, DDOST, SRPRB, RPL3, RPUSD3, ISCA1, GPT2, CMC1, KIF2A, LYPLAL1, NDUFC2, RPL11, TOP2A, ZMPSTE24, PSMD3, RAB7A, SNRPF,
UQCRFS1, MAPKAP1, ME2, COA1, CSTA, RPL15, GADD45GIP1, RARS1, PCBP1, TMEM223, MRPS2, DDX28, AGR2, RPL13, GRPEL1, DPM3, SDF4, LMNA, NEK9, SLC3A2, SLC7A1, SLC25A24, RPL23, COPB1, GTF2I,
TNPO2, ADRB2, MYO1B, MRPS25, PCNA, YWHAB, ABRAXAS1, TFAM, TUFM, NDUFAF1, TOMM70, MMAB, MBD3, MRM1, H2BC3, MRPL41, PSMC4, PNPT1, FASTKD1, RNGTT, RFT1, EEF1G, CALM1, MRPL22, PIP,
FBXW8, MYL6, PKM, ITGB1, MSH6, SPTAN1, ETFA, MTPAP, MRM3, CAND1, ATP5F1C, DSTN, PLK1, CYB5B, OAT, STAT3, MRPL49, IQGAP2, GTF3C6, RPS16, MRPL28, MRPS5, SLC1A5, DDX20, ATP5F1B,
TMED10, AP3B1, NDUFS8, HSPD1, FBXW7, FAF2, FLAD1, ANXA1, CKAP5, NPEPPS, MAD2L1, GANAB, NOA1, RPL8, NAP1L1, SDF2L1, TMEM177, PCCB, RFC3, NUP160, NOP56, CLPB, MRPS17, ACAD9, XRN1,
PSMC5, CLTA, MRPL17, OCIAD2, HNRNPDL, PITPNB, DNAJA4, MAT2A, COA3, RBFA, ARCN1, UBE3C, EFTUD2, AKAP8L, EIF3H, ELP1, FAR1, RPS11, MTHFD2, IPO7, NUCLEOLIN, SLC2A1, ANXA2, TCP1, AKT1,
SLC25A18, POLR2H, PPP2R1B, CCDC47, CCDC124, MRPS35, GLUD1, TFRC, RPUSD4, H2AC19, CEPT1, ATXN2L, PPP2CA, SLC37A4, PMPCB, MRPL32, FLNB, HSPH1, CHP1, MYO9A, MCCC2, TIMM50, TUBA1C, RPS20, HDAC5,
TUBB3, BAX, SSR1, SMC2, RARS2, COPA, IDH3G, SQOR, CAMKK2, MSH2, ARF4, ACSL5, SEC61B, UBQLN2, RPL26, ATP5PO, RPL21, SEC61A1, PNKD, NAT1, EIF4A1, SIGMAR1, HSPA6, IDH3A, ACTG1,
CDK1, MRPS16, COX6C, SLC25A3, COPE, BAG2, BRCC3, MRPS6, THOC1, RNH1, CCT2, IDH3B, PPT1, HNRNPH1, CST4, NUP107, VARS2, UBR2, MRPS15, SMC3, DIS3, RAC2, SERBP1, RFC5, MRPL18,
NDUFA13, KPNA4, PLEC, RNF2, TUBG1, RPS7, GTPBP10, MTA1, AKAP8, NCLN, TP53, PCBP2, CDKN1A, POLD1, GTF3C3, RPS2, TIMMDC1, ATP5PB, IGHA1, FBXW4, CPT2, KRTCAP2, NIPSNAP1, TOP1, CAD,
RPS8, PPP2R1A, TMED2, PSMA5, MRRF, SCAMP3, CLPP, NUP133, CYC1, RRAS, ATP5PF, MRPL2, RCC1L, ABCE1, LDHB, RBBP4, MRPL16, ALDH1L2, GTF3C5, RPL6, SRP14, MRPS22, OMA1, RACK1, PGRMC2,
U2SURP, TUBB, GCDH, BCR, SUCLA2, LDHA, MTA2, PTRH2, NDUFAF4, SLC25A10, POLR2B, EIF3E, IRAK1, CCT6A, EHD1, CANX, SNRNP200, HSD17B10, MYL1, FLNC, VAT1, MYO5C, SLC16A1, HNRNPA0, DDX39A,
MCM7, RDH13, RHBDD2, MAIP1, MALSU1, MRPL44, PTGS2, FARS2, LAGE3, MRPS18A, PSMB3, MYL6B, UFL1, PHGDH, CHCHD6, SLC25A21, MRPL1, GET3, MLLT11, EPB41L1, TUBA1A, VDAC1, ABHD12, PTTG1IP, USP7,
COX14, HELLS, RPL5, MRPL48, ARHGEF2, MMS19, HARS2, SHOC2, SMARCC1, SEC61A2, GCN1, STAT1, CD63, EIF3M, RPL35, MRPS24, MRPL53, TAGLN2, MRPL13, VPS4A, EIF3B, VDAC2, PYGB, POLR2A, RPS14,
YWHAZ, LAMP1, PTPN14, TUBA4A, NME4, SFXN4, UBL4A, CYFIP2, HNRNPK, EEF2, MARS1, SDCBP, CYB5R3, ACTL6A, WDR5, VDAC3, RPN1, LPCAT2, PRDX5, GLDC, MYO1C, LMAN1, SMC4, CLN5, TUBB2B,
KDELR2, AP1G1, ATAD1, DNAJA1, PYCR1, NDUFS7, RAF1, BSG, SENP3, TIMM21, DDX5, TNPO3, HM13, AIFM1, TXN, MRPL39, FARSA, CCN1, ECSIT, WDR6, ELOC, SLC25A13, CEBPA, NDUFV1, ALDH1B1,
RO60, TM9SF2, KPNB1, SQSTM1, EZR, MRPS23, VAPA, PTCD3, PSMA2, RPS28, HNRNPF, HDAC2, PSMD2, PUSL1, RSU1, FANCI, ITGB4, FBXO46, PDHA1, ATP5PD, HUWE1, MAPRE1, SSR3, HNRNPH3, MRPL40,
DDB1, RPL17, SYNJ2BP, MRPL50, RPL12, TMEM33, PBDC1, CAPZB, DNAJA3, SLC25A4, EPHX1, MIF, HSPA4L, DAP3, DNM2, MSH3, GATAD2A, IFIH1, RBBP7, MLF2, DARS1, HADHA, VIM, LONP1, RPS5,
MRPL19, FOXK2, HEATR1, GTF3C4, PSMD4, PPP2R5C, WASF2, HSPA4, RHOB, RAB10, FASTKD2, S100A11, GPA33, ECT2, MRPL20, PFKP, BPNT1, POLRMT, TUBB4B, TTC1, MTIF2, DHX30, SLC25A19, FCHO2, STUB1,
PGAM5, MDC1, TTC27, PSMA1, MRPS34, RPP30, ERP44, MRPS31, UQCRC1, CCT7, PRORP, CLN6, MCAT, MRPL11, PSMC2, RPL18, NDUFA5, DDX1, TIMM10, ACADVL, AASS, HDAC1, MRPS18B, ENO1, ECH1,
PCYOX1, M6PR, DNAJB11, P4HA1, EPRS1, MRPL10, EIF4ENIF1, CNP, KRAS, IRS4, PELO, MSH5, GMPS, TRIP13, HNRNPD, RPL27, NDUFS1, ATP5F1D, ATP5MG, SAMHD1, SLC2A3, H2BC13, MELK, ATP2A2, LARS1,
RPL31, FLOT1, C1QBP, RPS3, MTG1, NONO, HACD3, MRPL54, CLPX, SLIT2, TMPO, TRRAP, ERAL1, TUBB6, MRPS26, ASS1, MRPS10, TMLHE, FAM162A, SLC25A1, CD44, STOML2, ALYREF, SUCLG1, PSMA7,
LZTR1, MRPL4, SARS2, SV2A, HNRNPR, ALDH8A1, TWNK, CHTF18, SYNGR1, PRDX4, PPP2CB, RAB5C, LMAN2, EP400, NSUN4, MAVS, TECR, SLC2A14, PRPF8, SRSF2, DHRS7B, PPP2R5E, MAGED1, GEMIN4, RPL7,
RUVBL1, CHCHD3, PLCB3, NDUFA8, GID8, MRPL24, EEF1B2, TRAFD1, XPO5, IQGAP3, UBE2S, ACTB, FLNA, NUP93, HDHD5, PRKAG1, SFXN1, YBX1, EIF3I, MRPL47, TEFM, ACLY, PUS1, FKBP8, ASPH,
ALG1, CYFIP1, TOR1AIP1, TUBB2A, DNAJA2, DPM1, TRIM28, HIGD1A, CCT3, PSMC1, GNAL, SSBP1, MRPL46, COX11, ACOT9, AUP1, SDHA, CCT8, RPL10A, EMD, MIMS1, MRPS28, AARS2, ZNF281, SKP1,
ATAD3A, EPCAM, GRSF1, COX16, HYOU1, HSPB1, AP2M1, RIF1, RPL14, SF3B2, COPG1, SMIM20, SYNGR2, DDX3X, NUP153, TNKS, TUBGCP2, IMMT, BZW1, RAB15, DHRS7, YWHAQ, RAB1A, VAMP3, RANBP9,
RPL29, MRPL12, ADD1, ERLIN2, CCT5, PSMB1, PABPC1, IPO13, MRPS30, PLOD3, MYO1D, CDCP1, ITGA3, MICOS13, PHACTR4, ATG7, MGME1, RPLP2, ABCB7, XPO1, TELO2, PMPCA, ABCD3, MYO9B, MRPL14,
SPTLC1, XRCC5, HK1, C3, ECPAS, GNB3, STT3A, STIP1, RAC1, MRPL27, ATP1A1, MCU, IGKC, RPL36, ST13, LDHAL6A, SLC25A12, NDUFB4, TMEM65, OSGEP, DLD, MYBBP1A, CSE1L, PPP1CA, TAF1,
RPL23A, RFC2, CALML5, NOMO2, PGM3, SHMT2, ATAD3B, DNAJC11, ZNF121, MAGED2, HADHB, UGGT2, RANGAP1, RUVBL2, ZNG1F, SLC39A7, COXFA4, RAB11A, TRAP1, MRPL3, COBLL1, PGRMC1, RBM39, PARS2, MRPS11,
SUZ12, SF3B3, LBR, SLC7A5, YWHAE, ABRAXAS2, NDUFA9, KHSRP, MRPL9, TMEM70, PSME4, UBC, IWS1, MOV10, HSPA9, NGRN, RPL4, PHB1, METTL17, POLDIP2, TRUB2, MYL12A, VCP, SARS1, ARL1,
MMUT, MRPL21, COX5A, RPL24, PSMD5, MOGS, MYO1A, AP2A2, DYNC1H1, CTNNA1, TRMT10C, PSMB5, ILF3, HSD17B12, SLC25A6, CDK2, IPO9, ACTA1, HASPIN, WDR77, ATXN10, EIF2S1, PSMC6, RANBP2, PTGES2,
DHCR7, UBXN1, RPSA, PI4KA, ADRM1, POLE, WASHC4, MTRES1, RPS4X, CDC42, ATP5F1A, MRPL55, RPL19, IQGAP1, LRRC47, ATP1B3, TUBA1B, UQCRC2, FAM186B, COPG2, SMAP1, HSPBP1, HSP90AA1, UBE2C, FBL,
RPL22, ARHGEF10L, IGF2BP1, NDUFS2, DDX6, FANCD2, KPNA2, NPM1, MYC, MRPL51, NUP205, ITGA2, RANBP1, COQ8A, AP1B1, PSMD6, PSMA3, DNAJC7, RAB1B, MRPL58, GIGYF1, ERCC3, EIF3L, DAD1, WASF1,
ATP5MK, RAB21, CLTC, TOMM22, BMI1, ELOB, HLA-A, ITGB5, PPP6C, RAB12, MCAM, RPS23, ARL8A, MRPS27, AP1G2, CAMK2G, NDUFAF3, PYCR2, COX4I1, CFL1, DIMT1, YME1L1, SACM1L

Gene set: SLC25A11
solute carrier family 25 (mitochondrial carrier; oxoglutarate carrier), member 11. The oxoglutarate/malate carrier transports 2-oxoglutarate across the inner membranes of mitochondria in an electroneutral exchange for malate or other dicarboxylic acids (summary by Iacobazzi et al., 1992 [PubMed 1457818]).[supplied by OMIM, Jan 2011] (NCBI Entrez Gene Database, 8402)
Link: http://www.ncbi.nlm.nih.gov/gene/8402
